Waterhouse-Friderichsen syndrome
Homo sapiens, Enrichr library Jensen DISEASES

Set type: genes associated with a disease
Resource: http://diseases.jensenlab.org/

Genes (12):
- CISD2 (CDGSH iron sulfur domain 2)
- EIF4A3 (eukaryotic translation initiation factor 4A3)
- GPR176 (G protein-coupled receptor 176)
- LRRC15 (leucine rich repeat containing 15)
- MARCO (macrophage receptor with collagenous structure)
- MVD (mevalonate diphosphate decarboxylase)
- PRR16 (proline rich 16)
- PSMB9 (proteasome 20S subunit beta 9)
- SENP3 (SUMO specific peptidase 3)
- SENP6 (SUMO specific peptidase 6)
- TARBP2 (TARBP2 subunit of RISC loading complex)
- WFS1 (wolframin ER transmembrane glycoprotein)
